Organism: Mus musculus
Source: TransmiR v3, ChIP-seq

Level 1: binding at a predicted promoter (158):
mmu-mir-1952 mmu-mir-6906 mmu-mir-8116 mmu-mir-8119 mmu-mir-18a mmu-mir-12185 mmu-mir-187 mmu-mir-6981 mmu-mir-135a-2 mmu-mir-6901 mmu-mir-195a mmu-mir-1945 mmu-mir-219a-1 mmu-mir-6918 mmu-mir-194-2 mmu-mir-12182 mmu-mir-688 mmu-mir-193b mmu-mir-12206 mmu-mir-6416 mmu-mir-196b mmu-mir-7657 mmu-mir-3057 mmu-mir-670 mmu-mir-106b
mmu-mir-760 mmu-mir-6345 mmu-mir-19a mmu-mir-12196 mmu-mir-7684 mmu-mir-25 mmu-mir-6546 mmu-mir-12187 mmu-mir-12193 mmu-mir-1271 mmu-mir-3083b mmu-mir-3093 mmu-mir-6406 mmu-mir-138-2 mmu-mir-7070 mmu-mir-12180 mmu-mir-711 mmu-mir-497a mmu-mir-3968 mmu-mir-12191 mmu-mir-6977 mmu-mir-7671 mmu-mir-7085 mmu-mir-5621 mmu-mir-6902
mmu-mir-124-2 mmu-mir-17 mmu-mir-6927 mmu-mir-8120 mmu-mir-93 mmu-mir-3473c mmu-mir-365-1 mmu-mir-6236 mmu-mir-3063 mmu-mir-7658 mmu-mir-5627 mmu-mir-12195 mmu-mir-6239 mmu-mir-6926 mmu-mir-6394 mmu-mir-125b-1 mmu-mir-1946b mmu-mir-1970b mmu-mir-5135 mmu-mir-338 mmu-mir-365-2 mmu-mir-7678 mmu-mir-7235 mmu-mir-1231 mmu-mir-139
mmu-mir-23b mmu-mir-7240 mmu-mir-21c mmu-mir-27b mmu-mir-483 mmu-mir-9b-2 mmu-mir-1970c mmu-mir-762 mmu-mir-24-2 mmu-mir-6409 mmu-mir-24-1 mmu-mir-203b mmu-mir-3109 mmu-mir-196a-1 mmu-mir-203 mmu-mir-708 mmu-mir-6405 mmu-mir-8091 mmu-mir-12188 mmu-mir-132 mmu-mir-8110 mmu-mir-12201 mmu-mir-20a mmu-mir-5119 mmu-mir-128-2
mmu-mir-7b mmu-mir-7055 mmu-mir-129-2 mmu-mir-5620 mmu-mir-5129 mmu-mir-6346 mmu-mir-1928 mmu-mir-6347 mmu-mir-8100 mmu-mir-6390 mmu-mir-12197 mmu-mir-19b-1 mmu-mir-3075 mmu-mir-6402 mmu-mir-3073b mmu-mir-710 mmu-mir-466j mmu-mir-7012 mmu-mir-101c mmu-mir-9-1 mmu-mir-6343 mmu-mir-5103 mmu-mir-695 mmu-mir-8105 mmu-mir-5118
mmu-mir-146b mmu-mir-5136 mmu-mir-212 mmu-mir-1905 mmu-mir-125b-2 mmu-mir-23a mmu-mir-484 mmu-mir-9768 mmu-mir-12192 mmu-mir-5615-1 mmu-mir-27a mmu-mir-7011 mmu-mir-12202 mmu-mir-7673 mmu-mir-7072 mmu-mir-702 mmu-mir-12204 mmu-mir-8111 mmu-mir-3089 mmu-mir-466k mmu-mir-12186 mmu-mir-204 mmu-mir-192 mmu-mir-5104b mmu-mir-92a-1
mmu-mir-1942 mmu-mir-1941 mmu-mir-8099-1 mmu-mir-497b mmu-mir-124-3 mmu-mir-7071 mmu-mir-874 mmu-mir-7662

Level 2: binding at a promoter supported by high-throughput data (374):
mmu-let-7a-1, mmu-let-7a-2, mmu-let-7b, mmu-let-7c-2, mmu-let-7d, mmu-let-7e, mmu-let-7f-1, mmu-let-7f-2, mmu-let-7g, mmu-let-7i, mmu-mir-100, mmu-mir-101a, mmu-mir-101b, mmu-mir-103-1, mmu-mir-103-2, mmu-mir-107, mmu-mir-1190, mmu-mir-1191a, mmu-mir-1192, mmu-mir-1198, mmu-mir-1199, mmu-mir-1249, mmu-mir-125a, mmu-mir-126a, mmu-mir-128-1,
mmu-mir-129-1, mmu-mir-1291, mmu-mir-1306, mmu-mir-143, mmu-mir-145a, mmu-mir-146a, mmu-mir-150, mmu-mir-151, mmu-mir-15a, mmu-mir-15b, mmu-mir-16-1, mmu-mir-16-2, mmu-mir-1668, mmu-mir-1839, mmu-mir-1843a, mmu-mir-1843b, mmu-mir-186, mmu-mir-188, mmu-mir-1892, mmu-mir-1893, mmu-mir-1894, mmu-mir-1896, mmu-mir-1898, mmu-mir-190a, mmu-mir-191,
mmu-mir-1927, mmu-mir-1929, mmu-mir-1930, mmu-mir-1931, mmu-mir-1934, mmu-mir-1936, mmu-mir-1938, mmu-mir-193a, mmu-mir-1943, mmu-mir-1947, mmu-mir-1950, mmu-mir-1954, mmu-mir-1956, mmu-mir-1957a, mmu-mir-1958, mmu-mir-1960, mmu-mir-1966, mmu-mir-1967, mmu-mir-1968, mmu-mir-1981, mmu-mir-1982, mmu-mir-1983, mmu-mir-199a-1, mmu-mir-199a-2, mmu-mir-1b,
mmu-mir-207, mmu-mir-210, mmu-mir-211, mmu-mir-2139, mmu-mir-214, mmu-mir-219b, mmu-mir-219c, mmu-mir-21a, mmu-mir-22, mmu-mir-26a-2, mmu-mir-26b, mmu-mir-2861, mmu-mir-28a, mmu-mir-29b-2, mmu-mir-29c, mmu-mir-301a, mmu-mir-3060, mmu-mir-3061, mmu-mir-3064, mmu-mir-3066, mmu-mir-3069, mmu-mir-3076, mmu-mir-3077, mmu-mir-3082, mmu-mir-3084-1,
mmu-mir-3084-2, mmu-mir-3091, mmu-mir-3092, mmu-mir-3094, mmu-mir-3097, mmu-mir-3098, mmu-mir-30a, mmu-mir-30c-1, mmu-mir-30c-2, mmu-mir-30d, mmu-mir-30e, mmu-mir-3101, mmu-mir-3108, mmu-mir-3112, mmu-mir-3113, mmu-mir-32, mmu-mir-320, mmu-mir-322, mmu-mir-324, mmu-mir-326, mmu-mir-33, mmu-mir-331, mmu-mir-339, mmu-mir-340, mmu-mir-343,
mmu-mir-345, mmu-mir-3473a, mmu-mir-3473d, mmu-mir-3473e, mmu-mir-3473f, mmu-mir-3473g, mmu-mir-350, mmu-mir-351, mmu-mir-3535, mmu-mir-3569, mmu-mir-3572, mmu-mir-3618, mmu-mir-362, mmu-mir-3960, mmu-mir-3971, mmu-mir-423, mmu-mir-425, mmu-mir-450a-1, mmu-mir-450a-2, mmu-mir-450b, mmu-mir-486b, mmu-mir-491, mmu-mir-499, mmu-mir-500, mmu-mir-501,
mmu-mir-503, mmu-mir-5098, mmu-mir-5106, mmu-mir-5113, mmu-mir-5114, mmu-mir-5116, mmu-mir-5121, mmu-mir-5122, mmu-mir-5123, mmu-mir-5124a, mmu-mir-5125, mmu-mir-5128, mmu-mir-5130, mmu-mir-5131, mmu-mir-5133, mmu-mir-5134, mmu-mir-532, mmu-mir-542, mmu-mir-546, mmu-mir-5616, mmu-mir-5617, mmu-mir-5618, mmu-mir-5619, mmu-mir-5623, mmu-mir-5709,
mmu-mir-6371, mmu-mir-6374, mmu-mir-6387, mmu-mir-6391, mmu-mir-6398, mmu-mir-6399, mmu-mir-6400, mmu-mir-6403, mmu-mir-6407, mmu-mir-6418, mmu-mir-6516, mmu-mir-652, mmu-mir-6541, mmu-mir-664, mmu-mir-6769b, mmu-mir-677, mmu-mir-687, mmu-mir-6897, mmu-mir-6898, mmu-mir-6899, mmu-mir-6900, mmu-mir-6904, mmu-mir-6905, mmu-mir-6907, mmu-mir-6908,
mmu-mir-6910, mmu-mir-6911, mmu-mir-6912, mmu-mir-6913, mmu-mir-6916, mmu-mir-692-1, mmu-mir-6920, mmu-mir-6921, mmu-mir-6922, mmu-mir-6925, mmu-mir-6928, mmu-mir-6929, mmu-mir-693, mmu-mir-6930, mmu-mir-6931, mmu-mir-6933, mmu-mir-6935, mmu-mir-6937, mmu-mir-6940, mmu-mir-6942, mmu-mir-6943, mmu-mir-6945, mmu-mir-6946, mmu-mir-6948, mmu-mir-6950,
mmu-mir-6951, mmu-mir-6952, mmu-mir-6954, mmu-mir-6955, mmu-mir-6956, mmu-mir-6958, mmu-mir-6959, mmu-mir-6960, mmu-mir-6962, mmu-mir-6963, mmu-mir-6964, mmu-mir-6965, mmu-mir-6966, mmu-mir-6967-1, mmu-mir-6967-2, mmu-mir-6968, mmu-mir-697, mmu-mir-6970, mmu-mir-6971, mmu-mir-6972, mmu-mir-6975, mmu-mir-6976, mmu-mir-6978, mmu-mir-6979, mmu-mir-6980,
mmu-mir-6982, mmu-mir-6984, mmu-mir-6986, mmu-mir-6987, mmu-mir-6988, mmu-mir-6989, mmu-mir-6990, mmu-mir-6992, mmu-mir-6994, mmu-mir-6997, mmu-mir-6998, mmu-mir-6999, mmu-mir-700, mmu-mir-7001, mmu-mir-7002, mmu-mir-7003, mmu-mir-7005, mmu-mir-7008, mmu-mir-7009, mmu-mir-7013, mmu-mir-7015, mmu-mir-7016, mmu-mir-7017, mmu-mir-7019, mmu-mir-7020,
mmu-mir-7021, mmu-mir-7022, mmu-mir-7024, mmu-mir-7026, mmu-mir-7028, mmu-mir-7030, mmu-mir-7031, mmu-mir-7033, mmu-mir-7034, mmu-mir-7036a, mmu-mir-7036b, mmu-mir-7037, mmu-mir-7038, mmu-mir-704, mmu-mir-7041, mmu-mir-7042, mmu-mir-7048, mmu-mir-705, mmu-mir-7051, mmu-mir-7052, mmu-mir-7053, mmu-mir-7054, mmu-mir-706, mmu-mir-7060, mmu-mir-7061,
mmu-mir-7063, mmu-mir-7064, mmu-mir-7065, mmu-mir-7067, mmu-mir-7068, mmu-mir-707, mmu-mir-7073, mmu-mir-7074, mmu-mir-7075, mmu-mir-7077, mmu-mir-7078, mmu-mir-7079, mmu-mir-7081, mmu-mir-7082, mmu-mir-7083, mmu-mir-7087, mmu-mir-7088, mmu-mir-7089, mmu-mir-709, mmu-mir-7090, mmu-mir-7092, mmu-mir-7115, mmu-mir-7116, mmu-mir-7118, mmu-mir-719,
mmu-mir-7212, mmu-mir-7219, mmu-mir-7220, mmu-mir-7225, mmu-mir-7227, mmu-mir-7231, mmu-mir-7236, mmu-mir-7237, mmu-mir-7238, mmu-mir-744, mmu-mir-7578, mmu-mir-761, mmu-mir-7647, mmu-mir-7648, mmu-mir-7650, mmu-mir-7651, mmu-mir-7652, mmu-mir-7653, mmu-mir-7654, mmu-mir-7655, mmu-mir-7661, mmu-mir-7663, mmu-mir-7665, mmu-mir-7666, mmu-mir-7669,
mmu-mir-7670, mmu-mir-7672, mmu-mir-7674, mmu-mir-7675, mmu-mir-7677, mmu-mir-7682, mmu-mir-7a-1, mmu-mir-8093, mmu-mir-8094, mmu-mir-8097, mmu-mir-8098, mmu-mir-8101, mmu-mir-8102, mmu-mir-8104, mmu-mir-8106, mmu-mir-8107, mmu-mir-8108, mmu-mir-8112, mmu-mir-8114, mmu-mir-8118, mmu-mir-872, mmu-mir-877, mmu-mir-98, mmu-mir-99b

Transcription factor: Crebbp (CREB binding protein)
